Ion Channel and Phorbal Esters Signaling Pathway
Homo sapiens, SMPDB, Enrichment Map gene sets

Identifier: SMP0120969

Genes (5):
- PTK2B (protein tyrosine kinase 2 beta)
- PLCG1 (phospholipase C gamma 1)
- PRKCA (protein kinase C alpha)
- P2RY2 (purinergic receptor P2Y2)
- PRKCB (protein kinase C beta)
